Organism: Homo sapiens
Source: Harmonizome dataset BioGPS Human Cell Type and Tissue Gene Expression Profiles
Set type: cell type or tissue
Association: gene-cell type or tissue associations by differential expression of gene across cell types and tissues
Measurement: gene expression by microarray

High expression (1323):
BBOF1, ZPBP, ITCH, TTC29, CCDC70, DCAF1, ELP5, ZNF415, NAPEPLD, TPD52L3, C1orf105, AGPS, HMGB4, RIBC2, GSTT4, HSPA4L, PDHA2, NT5C1B, RPGRIP1, MORN5, ACSBG2, RBM27, HERC5, CALR3, LRRC18,
SIRPD, KLK5, LRP2BP, DYNLL2, C20orf141, CEP112, CAPZA3, PCDH17, NUP155, CCDC181, PHF7, SNAPC1, ODF1, C1orf94, CDKN3, IRGC, ATP6V1E2, PGK2, TDP1, SPATA4, AHCTF1, TNP2, TNP1, OAZ3, KDM4D,
ADAM5, ADAM2, PRM2, HOOK1, RNASE11, NUP214, ELOF1, HSPA1L, CTAGE9, C12orf60, DNAI7, AQP5, ADORA3, UBQLN3, EFCAB6, LETM2, DKKL1, CYP2R1, BRDT, ARHGAP28, EFHC1, PLSCR2, ACRV1, LRRC46, FNDC8,
CGRRF1, TMEM270, CCDC7, LRRC36, IL13RA2, CLPB, CMTM2, JHY, ZNF473, PRSS54, DNAJC28, SUN5, DDX4, RAB8B, FNDC11, PPEF1, HHIPL2, TSKS, ANKRD7, RNF148, ZNF821, LYZL4, GEMIN4, ADAM29, LINC00588,
ZNF165, DNAH8, ZNF391, GLE1, ZBBX, FANCD2OS, LCA5L, ZC2HC1C, DYRK4, FAM81B, ZNF563, RNF32, SPACA4, LDHC, TP53TG5, GARIN1B, UTRN, RNF133, ZFAND4, RASSF8, MDH1B, PRKAA1, TCP11, DBF4, OXCT2,
ACTL7B, ACTL7A, PPP2R3C, CCT6B, G2E3, RPL26L1, C3orf22, SENP2, KATNA1, MNS1, ADGB, FHL5, LYZL6, PIBF1, ADAD1, SPECC1L, ASB17, CT62, DNALI1, ARHGAP35, PEX13, GARIN6, NME5, MED7, DRC9,
OR7E156P, CRISP2, DYNC2I1, PPFIA1, TSGA10, SPATA46, TENT5D, LOC81691, PPP3R2, STAM2, RCOR3, RNF17, TSSK4, AKAP3, ACR, SYCP1, IZUMO4, TBP, ICA1, CCIN, ZNF280B, TRIM69, GAPDHS, CLGN, CUL9,
CUL1, CATSPER3, CATSPERG, TMCO2, ZCCHC13, PDE1A, CFAP45, SLC12A6, KIAA0586, CABYR, SOCS7, TRIP11, ARMC12, LRRC71, C21orf91, SPA17, HCFC2, ZNF683, SMCP, LOC441601, FBXO25, MS4A5, DYNLRB2, ARMC3, SLC25A2,
IQCF1, PLCZ1, SPATA31C2, GK2, ROPN1B, CYLC2, NUP210L, FANK1, PRM1, RAB28, LILRP2, RNF113B, CCNY, CARF, CHKA, IL9R, TRIM13, TTLL2, OSCP1, SHOC1, SPATA22, ADCY10, MEX3B, NXF2, ADO,
TBC1D21, BOD1, ZWILCH, ZPBP2, SPATA7, TCFL5, GPR135, RAB3IP, IQCF2, CENPS, DDX20, CATSPERZ, SUPT20H, ARL4A, DNAH12, ABHD1, SLMAP, NDUFAF3, RNF141, DERL2, SPACA9, MPC2, IL13, GSK3B, NSUN4,
USP32, TKTL1, GLRX2, CCDC34, CDC25C, CDR2, CCSER2, TUBA3D, CABS1, KIF2A, TXNDC2, CAMK4, MRPS15, SWT1, SPATA8, PCF11, EFCAB11, TPPP2, NEK2, LRR1, BRD8, PCYT2, MYO9A, TDRD6, KIZ,
DYNC2LI1, BRAP, MS4A14, KPNA5, THAP5, ADAM3A, WDR62, KHDRBS3, KIF2B, SPATA6, FEM1B, CTNNA3, RPS6KC1, SPATA20, DYRK3, AFG1L, CPEB2, ZNF507, VRK3, HORMAD2, COPS5, RNF151, CFAP298, RGS22, KCNMB3,
ZC3H14, CLMN, RFX4, CCDC62, RANBP9, BIRC8, DNAJB8, CCNH, SOX5, KCTD19, USP25, FAF1, TDRD7, PAF1, ZNF222, PSMA6, CCDC110, PIAS2, PPP1R7, ZFP91, IKZF4, ZDHHC19, PILRB, NBPF10, GID4,
ATG3, YPEL1, BBIP1, SH3GL3, PMS1, CREM, CEP43, RNF19B, OR4N3P, CACUL1, DMAC2L, FAM184A, ARIH1, SRPK2, MOSPD3, EGLN2, GPD2, POM121L9P, SPATA16, ZNF596, MROH7, ALLC, TTLL9, DRC10, IPO4,
SSX1, GPX4, ESS2, NUTM1, WDR48, RSBN1L, PRRC2A, CHCT1, CSPP1, KDM5B, APH1B, LOC283683, ST6GALNAC2, RAB27B, PBK, GTSF1L, TLK2, TLR3, TRAPPC12, GTSF1, DALRD3, RTKN2, SAMD4A, WASHC3, FER,
CUL3, TEX101, MTIF3, SNAP29, BAG6, ACOT13, INTS7, SPATA31H1, TUBA3C, INPP1, WDR19, ODF2, NRDC, IFT88, FAM135A, ZCRB1, KLHL12, DESI2, DCAF6, RUVBL2, DNAJC18, GPS2, KATNB1, MRPL42, ZSCAN5A,
KDM3A, FXR1, TASOR2, HORMAD1, HNRNPA2B1, POMP, AMZ2, AKAP1, ELOB, TRIP12, MRPL47, NBR1, HMOX2, SLC26A8, CSNK2A2, ODAD2, SRPK1, LURAP1, IK, CCT2, CFAP53, AKAP4, RAE1, TAF9, GGN,
AKAP12, AGBL2, CABLES2, GMPS, TSBP1, CCDC90B, SERPINB6, PIWIL1, TBPL1, CFAP61, GARIN3, LATS2, GALNTL5, ARID2, COX7A2, PABPC3, IFT74, ACIN1, STRN4, POLI, RAB11FIP5, MKLN1, CYTH2, CIB4, PCID2,
SEL1L2, ATMIN, COQ7, DR1, ABI2, IFT57, SLC4A1AP, ZNF410, PSME4, SMPD2, TTLL5, KLHL7, GARIN4, COPRS, SPMIP5, SEC22A, CIAPIN1, CSNK2B, CEP350, SERF1A, NUP188, TPP2, CDK7, GKAP1, DUS2,
MLF1, EFL1, ALKBH7, DNAAF11, MOV10L1, GTF2A2, GSTO2, POLB, ACE, TEX30, NUP88, STIP1, DNAI4, SMC6, SCP2D1, MARCHF10, TRIM66, CDC14A, MYCBPAP, YBX1, RIBC1, SOX30, PIK3R3, KLHL10, MUM1,
SHCBP1L, ZNF577, BOLL, BCL2L11, TDRD10, LANCL2, DDI1, PARG, FBXO36, PMFBP1, TRIM24, STRADA, ZDHHC13, CETN3, MTHFSD, ADAM30, PHKG2, TENT5C, POLR2D, BTG4, GPATCH2, CCNA1, ZDHHC3, INSL3, EDC3,
PFN4, BCL2L14, NFKBIB, C2orf42, TEKT2, DNAAF8, ERO1B, SLC6A16, RBMXL2, SSUH2, ZMYND12, ZKSCAN4, MACO1, TMEM53, PRAME, TULP2, EXOC5, RFPL3S, PALS2, MTNAP1, SFMBT1, FBXW5, FSCN3, GSG1, ZNF235,
ACTRT3, PLAAT5, CHODL, CDC37L1, LDHAL6B, RSPH14, OPLAH, ACE2, DUSP13B, CEP85, RPL10L, STK31, OSER1, CLTCL1, GPR137, VCF1, CCDC87, SMG7, ZMYND10, FAM163A, DXO, IQCE, OR10Z1, GRK4, RPL39L,
TEX14, KAT7, DNAH17, SLC25A28, AGBL5, CCDC88A, TP53I3, HYLS1, H2AP, TIMM23, ZNF85, POLR3C, EPC2, USP44, RNF8, KIF2C, INTS6, PAPOLB, LIPT1, HOXD8, GK3, POLG2, MRPS22, RNF126, ASRGL1,
DNPEP, FAM216A, MORC2, TSSK2, PCM1, TBL2, ROPN1L, PFKP, ZFY, KPNA2, GSKIP, IFI27L1, CATSPERT, SAP130, MTX2, LIN7A, FBRS, MRPL39, MTCH2, B9D1, ZNF35, PSMC5, STX8, CREB1, CSNK1G1,
SPATA33, DZIP1, ERG28, DYDC1, PHTF1, KDM1A, CNOT1, PDXK, PSMC1, AURKAIP1, CAPRIN1, CEP164, NACA2, RND2, BRD1, DRG1, CRAT, VPS37A, GTF3C4, CYB5R2, ZNF221, CMC2, TPR, SCML2, EMC3,
ING2, ZNF567, ACAT1, YY1AP1, ZNRF4, RNF6, NUDT21, ULK2, PRKAR2A, MEA1, DNAJC2, RAD17, CRYZL1, GAGE3, RNFT1, TPRG1, PITRM1, ZNF610, ZNF692, TNPO3, SECISBP2, DNAJB1, SPMIP4, TUBG1, CHPT1,
GNPNAT1, SLC39A13, PSMD6, PSMG2, CCDC86, ANKLE2, SMARCA2, PSMG1, SCCPDH, ERGIC3, SPACA3, RANGRF, RWDD2A, RABGEF1, EIF5, GULP1, TKTL2, TTC12, TEX2, IFT122, NEK4, AARSD1, AGFG1, TUG1, PRPS1L1,
CENPU, MDFI, GTF2H1, ERLEC1, AURKC, OLFML2B, YBX2, ACTRT2, PPM1J, SURF2, PABPC1, MRM3, BTBD6, RPP38, ZNF665, RANBP2, DRC3, NELFE, HENMT1, CA9, NDP, LRRFIP2, TSSK1B, DDA1, SPAG6,
EXOSC4, NECTIN3, ART3, CEP63, OIP5, PACRG, HSD17B3, TAF7L, CST8, CMTM1, PAOX, POGLUT2, CBL, NOL4, TESMIN, TEX13A, PGAM2, SPINK2, CFAP46, TXNRD3, SPAG4, TPTE, HGFAC, TEX15, TCEA2,
POMZP3, DNAI2, ADAM18, ZNF541, PLAAT1, DNAL4, AFF4, ZMYND15, DCAF5, FILIP1L, DYRK1B, THBS3, SH3RF2, USP2, TDRD12, MYG1, CWC27, SPAM1, PPM1G, IGSF11, CIC, ZNF595, UAP1, PSMD4, GSTM3,
XYLT2, CDK5RAP2, SH3GLB1, AP1G1, KTN1, IQCN, TRIM42, GEMIN6, OVOL1, CBX1, UBE2N, UIMC1, LPP, TJP3, ABHD2, TMEM108, GGA1, LRTOMT, SYCP2, GPR156, MUC19, PHETA2, ULK4, TAF10, MCM3AP-AS1,
SUPT5H, ATP5IF1, STK36, ANKRD36B, CHD2, DAW1, SAMD13, PAN2, TSSK6, WFDC6, CCHCR1, DHX30, LYAR, LPIN1, PIGV, CST9L, ZNF318, COMMD1, ATP23, GOLGA5, VCX2, IFT20, RXYLT1, TTK, C22orf31,
PHC3, COPS3, H1-9P, GYG1, MAGEB2, DNAJC21, INTS11, STX18, PCSK4, ATG9A, GOT1L1, FBF1, DNAJC15, MVK, CCDC171, SHARPIN, SKIC8, CINP, EWSR1, ACTR5, DDX43, MYL6B, DNAAF1, CSE1L, JPT1,
TTLL4, CLIP4, ARSA, FAM76B, RNF216, PLK4, RTRAF, PRPS2, DAZL, CNTD1, PHC1, WDR73, ORC3, CRADD, FTMT, SSX3, TSNAXIP1, SPAG9, PSMC3IP, LGALS8, ANAPC10, SLC27A6, CIMIP1, PPP1R2C, COIL,
METTL22, ACKR5, USP18, PHF13, RASA2, DMRT1, DPEP3, NXF3, ETNK2, FBXO24, STAT4, CDHR2, GLB1L, PIERCE1, PKDREJ, IPO8, SPAG5, PLA2G10, DDX25, FUZ, TFB1M, RNF126P1, TMEM120A, DHRS7B, AP2B1,
BCAT1, STAG3, MED21, SCML1, ETNK1, TTLL7, IDE, SERPINA5, BBS9, GSTZ1, PSENEN, PARP6, CFAP20, CCDC15, ILRUN, PRPF40B, PDCL2, BRAF, ERGIC2, PTTG1, LYRM1, PRSS21, IL23A, MAGEB1, CPSF3,
DDX39A, TBC1D12, HSF1, UBXN8, UFSP2, ASAP2, RMND5B, UTP18, MRGBP, EIF4G3, CEBPZ, POMT1, XPNPEP1, PHOSPHO1, MRPL34, GAK, NCBP1, HACL1, POLR2I, CYP51A1, ISYNA1, MTREX, IPO5, PPP4R1, NEDD1,
CYB5R4, VPS26A, EP300, ALG8, GPR6, PDCD11, ZNHIT3, ZCCHC17, SEPTIN10, KCNA3, CXADR, ZCCHC14, KCNJ14, PENK, DCP1B, XPO7, USP1, TSN, NGLY1, ZSCAN1, OARD1, PRDM5, RB1CC1, DNAJC4, BRPF1,
PSMF1, TUBB4B, TFDP2, AIMP2, KLHL15, GOLGA6A, DZIP3, GALNT3, GPR18, XRCC6, CCNB2, NUP98, TSLIG3A, PSMD2, YBX3, ANAPC11, ARFGAP3, PPM1A, NSD1, PSORS1C1, SETDB1, GLRX3, SLC24A2, DYNLT2, ECRG4,
ENOX1, ELF2, ZBTB35, ZCWPW1, CAPN11, SLC25A31, CTSV, INPP4B, PRND, SLC7A7, CYP17A1, EPPIN, MAGEA6, CETN1, GUCA1A, DNAI1, GMCL1, FKBP6, HSF2BP, SPATA25, REEP6, KIF17, ZNF574, SPDL1, DHX16,
PSPC1, TP53AIP1, VARS1, RAD51C, PPP1CC, DSCR8, STX2, AIFM2, SZT2, REC8, GRAMD1C, PROK1, POC1A, MAPK4, CCT8L2, NCAPH, CPED1, PSMB7, PCBP3, B3GALT4, CERT1, LOC100272216, NDUFB6, SLC52A3, STPG1,
KPNB1, SPEF1, AHCYL2, ZNF7, TSPYL5, DNAH1, IQCK, LOC100129648, CTNS, KCTD13, BTBD10, EMC2, FRS2, ARL14EP, LSM3, CAMLG, HSPA2, TPGS2, STAG3L1, IFT52, UGT3A1, BRK1, DTX2, SRRT, CSDE1,
RNF114, TESK2, KLHDC2, C18ORF21, MAST2, SFT2D2, CHIC2, HOXA13, RUBCNL, WDR26, CYLC1, SF3A1, GOLGA8H, PER2, CAPN7, EPS8L3, MIA3, AKIP1, PTPA, MKRN1, DIABLO, PRMT2IP, NDUFA8, ATG4D, PEX11G,
NR0B1, GSPT2, MDC1, SF3B2, ADAMTS6, ADRM1, UBN1, DMRTB1, RANBP1, MAP1S, ELOC, FBXO7, APOBEC2, CFAP70, PPIE, SPAG17, USPL1, NEK3, UPF3A, MAP7, VDAC3, PLA2G6, CSTF1, ZNF354A, ANKRD13A,
ABHD4, CITED1, BACH1, CD244, ZBTB32, MARCHF3, MAGEA3, GGTLC1, STAR, SPDYA, RFX2, MEPCE, ATP6V1F, SERP2, SLC2A5, UBA52, SLIRP, UBC, FAM222B, NKX3-1, TRIM68, NDUFAF1, TRAPPC2L, RETREG2, KLHDC3,
SLC9A2, NOSIP, RTTN, GGT1, ORC2, CD1B, MST1L, ALDH1A2, RPUSD3, RORA, NRIP3, DHX32, SPRR2C, TOMM34, DESI1, TENT4B, ITGB3BP, MTO1, KLHL11, OR7E12P, SMAD1, NPTX2, POP4, STAMBPL1, SUPV3L1,
DNAJA1, SLC66A2, ERCC8, PHF1, PLEKHA1, PPP2R1B, ANKRD55, SPANXC, SNW1, IGLL1, CCDC24, RPS20, HSF2, KIF5B, ARPC5L, TEX264, ZDHHC5, PTBP3, SNX19, OBSL1, WIPI2, COXFA4L3, NARF, SLCO6A1, GINM1,
USP16, DPEP1, ERMARD, CEP135, BBX, ELAVL2, BAG1, SCIN, NTPCR, UBAP2, UBE2S, RANBP17, OSR2, ARHGEF10, ADAM20, EMC6, NBAS, SGF29, ACBD6, PPP1R2, CACNA1H, ZNF16, KRTAP4-5, ZFP30, TRIM36,
PRCP, FZR1, NT5C3B, STRN, ST7L, TNNC2, ASB9, EIF2B2, NR6A1, DYNLT1, CAVIN3, ZER1, PRSS50, ZNF232, MST1, RCHY1, KPNA3, TBX20, MAD2L2, DPP8, BAZ1A, VPS28, METAP2, CNOT3, ZNF331,
SLC45A4, TJP1, SNU13, SMOC2, UQCR10, PDXDC1, UBIAD1, ZBTB38, RAN, TIMM10B, DIAPH2, UPF1, GPANK1, GMNN, KPNA1, CDK5RAP3, ZNRF2, ATF7IP2, PAFAH1B2, TRIP13, BRD2, TMIGD1, CCT5, SDE2, UTP4,
UCHL3, ZNF688, VPS54, SRP54, TFIP11, GPN1, REEP1, COQ5, KCMF1, TSR1, GTPBP8, RSPH6A, CLPX, UBR5, LRRC49, TMA7, PAXIP1, STARD10, SLC2A8, ZRANB2, RYK, ZNF200, SLC39A3, MAPKAP1, ZSCAN29,
ANKMY1, GNL1, PHACTR4, RDH5, ZNF839, RIOK1, WT1, GTF2E2, OTUD4, CLEC3B, TMX4, DLEC1, HDLBP, RASIP1, ERI1, SLC35G2, MAML3, CPAP, WDR5, ACP1, DNAJC10, SSNA1, ACSL6

Low expression (294):
ARMH3, MAIP1, PTDSS1, LYPLA2, TMEM50A, TYK2, STAMBP, TFDP3, TRAPPC6A, LAMTOR2, LASP1, NOP14, COX7B, FN3KRP, TACO1, IFNA14, HAUS7, DICER1, APOOL, CHPF2, CS, RBM10, SIPA1, SLC13A2, CDC40,
ASMTL, TMCC2, REPIN1, PGK1, RBMX, TPP1, NDUFB11, C5orf15, METTL9, COX8A, PRAMEF10, EDEM1, RHBDF2, MAX, LOC100129361, SLC30A9, JADE2, EIF3I, GNA15, EXOC7, RAB15, PLAAT4, NDUFA1, SIRT6, NEU1,
PLPBP, MRPS35, H2BC10, WASHC5, SEC22B, RPAP2, MED22, WDR45, FOXB1, ARRB2, POP5, ENSA, TKT, TRIM8, C5orf22, FTL, CACNA1I, FCRL2, FKBP2, PIH1D1, TMEM165, CAMKK2, DGKQ, DDX54, KDM4B,
TMEM43, SNX5, DHRS7, GPR162, HSD17B10, HEXIM1, HPS1, ALX3, LRFN4, GSTO1, SNX1, COPA, VOPP1, SLC25A6, EIF1AX, PCDHB1, EIF4H, TAP2, C8orf33, RNF208, BLVRB, SNX10, OXA1L, RNF111, NDUFB8,
SLC7A6, SH3BGRL3, GTF3A, TNKS2, MOB4, RAB9A, RPL10, PHB2, CTDSP2, WDR82, DNASE1L1, STX10, NDST2, SLC45A2, SLC25A37, COA3, TGFBRAP1, MRPL49, GJC2, GRB2, ANP32E, CCZ1B, AMPD2, HOXB2, TMEM14B,
THAP11, MVB12B, S1PR1, CDK5, ABHD3, SCRN2, POU3F1, ATP5ME, CD2BP2, ETHE1, HLA-DQB2, GALK1, RALBP1, RAP1A, DEGS1, TFE3, GLUD1, GPR31, COMT, EOLA2, RPL36A, CCDC85B, MRPS27, USP22, GCDH,
IMP3, PTGS1, RPS28, ATXN7L3B, KLHL27, SEMA4C, PRDX2, GNPDA1, KDSR, CEMP1, ANAPC13, KYAT3, SH3GL1, ZNF211, NIPSNAP2, TMEM63A, GLRX, BARX1, ARID4A, SPCS3, FOXI1, RFXANK, WAS, C1D, TRMT1,
SPR, GOSR1, SCN8A, PSMB4, BICD1, DDX19A, RBM8A, SLC5A5, PLAC1, SLC25A20, PRPS1, KCTD20, ID2, LST1, CMPK1, ZNF668, GLO1, KRT6B, CBR3, LIPA, MCHR1, HSD17B4, KLK14, NDUFB7, SLC9D1,
CAPZA2, CBR4, TBCA, FAM50A, PAX8, ELP6, NUCKS1, TNFSF12, ANP32A, EOLA1, NEAT1, C12orf43, THOC7, RBMY2FP, PSMA7, UBASH3A, CLASP2, IFNA5, NOD1, TM7SF3, OR6A2, CACNA2D1, FTO, H1-10, MFSD1,
PRR13, CHST12, API5, RGS19, MACROH2A1, CDC42, METTL5, ERCC2, GABRD, SHMT2, DUSP7, GLA, HINFP, BRD3, LYPD3, C1QA, BTN2A3P, SLC35E2B, LRFN3, OPA1, FKTN, SERPINF2, ATP6AP1, SNN, DYNLRB1,
CSTB, FN3K, HHLA1, AGK, PARD3, LRRC47, RS1, TINF2, SDR39U1, PTPN3, NUCB1, TAPBP, APEX1, ZP2, FAM90A1, KCNJ2, DDB2, MPPE1, PGM5, KMT2A, JTB, NUP43, TAP1, SEZ6L, GATD3,
TMEM184B, NIPA2, ZHX2, TMEM41B, GTPBP1, ACAD10, SS18L1, SHFL, NMT2, TREX1, RGS10, FAM120A, IGHD, HSPE1, UQCR11, RAB7A, DNAJC22, TRADD, TXN

Gene list: TestisIntersitial
